Organism: Drosophila melanogaster
Source: Alliance of Genome Resources disease annotations
Evidence codes: IEA electronic annotation

Associated genes (1):
- SMC5 (Structural maintenance of chromosomes 5): implicated via orthology, IEA based on SMC5 (Hsa)

Further genes annotated to more specific terms (2):
Mad1, pch2

Disease: mosaic variegated aneuploidy syndrome
A syndrome that is characterized by cell mosaicism where at least one-quarter of cells have an abnormal number of chromosomes.
Identifier: DOID:0080688
Synonyms: mosaic variegated aneuplody microcephaly syndrome; mosaic variegated aneuploidy syndromes; Warburton-Anyane-Yeboa Syndrome
Parent terms: is a chromosomal disease; is a intellectual disability; is a microcephaly; is a syndrome
Child terms with annotated genes: mosaic variegated aneuploidy syndrome 7 with inflammation and tumor predisposition (1); mosaic variegated aneuploidy syndrome 3 (1)
